tRNA (guanine(6)-N2)-methyltransferase activity
Canis lupus familiaris, Gene Ontology annotations

Catalysis of the reaction: guanosine(6) in tRNA + S-adenosyl-L-methionine = H+ + N(2)-methylguanosine(6) in tRNA + S-adenosyl-L-homocysteine.

Identifier: GO:0160117
Synonyms: m(2)G6 methyltransferase; methyltransferase Trm14
Parent terms: is a N-methyltransferase activity; is a tRNA (guanine) methyltransferase activity
Aspect: molecular function
Evidence codes: IEA electronic annotation

Genes annotated directly (1):
- THUMPD3 (THUMP domain 3 tRNA guanosine methyltransferase): enables, IEA
